PD180063
Homo sapiens, Probes & Drugs

Targets (10):
- CHRNA1 (cholinergic receptor nicotinic alpha 1 subunit): cellular pActivity 7.72
- CHRNA3 (cholinergic receptor nicotinic alpha 3 subunit): cellular pActivity 7.96
- CHRNA4 (cholinergic receptor nicotinic alpha 4 subunit): cellular pActivity 7.19
- CHRNB1 (cholinergic receptor nicotinic beta 1 subunit): cellular pActivity 7.72
- CHRNB2 (cholinergic receptor nicotinic beta 2 subunit): cellular pActivity 7.13
- CHRNB4 (cholinergic receptor nicotinic beta 4 subunit): cellular pActivity 7.19
- CHRND (cholinergic receptor nicotinic delta subunit): cellular pActivity 7.72
- CHRNG (cholinergic receptor nicotinic gamma subunit): cellular pActivity 7.72
- SLC6A2 (solute carrier family 6 member 2): cellular pActivity 5.93
- SLC6A3 (solute carrier family 6 member 3): cellular pActivity 6.12
